Gene list: trf2
Species: Homo sapiens
Database: Harmonizome dataset GeneRIF Biological Term Annotations
Set type: biological term
Association: gene-biological term associations from literature-supported statements describing functions of genes
Measurement: association by literature curation

Genes (33):
XRCC5, RAP1A, TBPL1, DCLRE1B, AURKC, H2AX, TOP2A, TERF1, PML, POT1, CIB1, ACD, REST, ERCC4, TINF2, ATM, TERT, TERF2IP, BLM, PLAUR, TP53, RAD50, PTGS2, SP1, WRN,
TERF2, INHBA, ORC1, CHEK2, TANK, PARP1, TFR2, HAMP
